Organism: Drosophila melanogaster
Source: Alliance of Genome Resources disease annotations
Evidence codes: IEA electronic annotation

Associated genes (1):
- CG6565 (uncharacterized protein): implicated via orthology, IEA based on STARD7 (Hsa)

Disease: familial adult myoclonic epilepsy 2
A familial adult myoclonic epilepsy characterized by onset of tremor affecting the fingers, hand, and voice in adolescence or young adulthood with somewhat later onset of rhythmic myoclonic jerks and generalized tonic-clonic seizures that has material basis in a heterozygous 5-bp repeat expansion in STARD7 on chromosome 2q11.2.
Identifier: DOID:0111692
Synonyms: ADCME; BAFME2; benign adult familial myoclonic epilepsy 2; benign adult familial myoclonic epilepsy type 2; cortical myoclonus and epilepsy, autosomal dominant; FAME2
Parent terms: is a autosomal dominant disease; is a familial adult myoclonic epilepsy
